Organism: Homo sapiens
Source: CellMarker 2.0
Tissue: Skin
Condition: normal

Marker genes (8):
- ITGA2 (integrin subunit alpha 2): experiment (PMID 25974019)
- IKZF2 (IKAROS family zinc finger 2): reported as HELIOS; experiment (PMID 25974019)
- LAG3 (lymphocyte activating 3): reported as CD223; experiment (PMID 25974019)
- TGF-beta: experiment (PMID 20214669)
- FOXP3 (forkhead box P3): experiment (PMID 20214669, 25974019, 29898383, 32344053)
- IL10 (interleukin 10): reported as IL-10; experiment (PMID 20214669)
- NT5E (5'-nucleotidase ecto): reported as CD73; experiment (PMID 21092450)
- NRP1 (neuropilin 1): experiment (PMID 25974019)

Cell type: Regulatory T (Treg) cell, Skin
Cell Ontology: CL:0000815
Papers: UV inhibits allergic airways disease in mice by reducing effector CD4 T cells. Clinical and experimental allergy : journal of the British Society for Allergy 2010 (PMID 20214669) | [The expression of CD73 in CD4+ regulatory T cells in patients with new-onset systemic lupus erythematosus]. Zhonghua nei ke za zhi 2010 (PMID 21092450) | Helminth Infection and Commensal Microbiota Drive Early IL-10 Production in the Skin by CD4+ T Cells That Are Functionally Suppressive. PLoS pathogens 2015 (PMID 25974019) | FOXP3-positive T-cell lymphomas in non-HTLV1 carriers include ALK-negative anaplastic large cell lymphoma: expanding the Spectrum of T-cell lymphomas with regulatory phenotype. Human pathology 2018 (PMID 29898383) | Single-cell transcriptomics combined with interstitial fluid proteomics defines cell type-specific immune regulation in atopic dermatitis. The Journal of allergy and clinical immunology 2020 (PMID 32344053)
